Organism: Rattus norvegicus
Source: Alliance of Genome Resources disease annotations
Evidence codes: IEA electronic annotation

Associated genes (61):
- Arpc5 (actin related protein 2/3 complex, subunit 5): marker via orthology, IEA based on ARPC5 (Hsa)
- Atm (ATM serine/threonine kinase): implicated via orthology, IEA based on ATM (Hsa)
- Atrx (ATRX, chromatin remodeler): marker via orthology, IEA based on ATRX (Hsa)
- Bsg (basigin): marker via orthology, IEA based on BSG (Hsa)
- Cblb (Cbl proto-oncogene B): marker via orthology, IEA based on CBLB (Hsa)
- Ccnd1 (cyclin D1): marker via orthology, IEA based on CCND1 (Hsa)
- Ccnd2 (cyclin D2): implicated via orthology, IEA based on CCND2 (Hsa)
- Cdk4 (cyclin-dependent kinase 4): marker via orthology, IEA based on CDK4 (Hsa)
- Chrna5 (cholinergic receptor nicotinic alpha 5 subunit): implicated via orthology, IEA based on CHRNA5 (Hsa) | marker via orthology, IEA based on CHRNA5 (Hsa)
- Chrnb4 (cholinergic receptor nicotinic beta 4 subunit): marker via orthology, IEA based on CHRNB4 (Hsa) | implicated via orthology, IEA based on CHRNB4 (Hsa)
- Clptm1l (CLPTM1-like): implicated via orthology, IEA based on CLPTM1L (Hsa) | marker via orthology, IEA based on CLPTM1L (Hsa)
- Csf1r (colony stimulating factor 1 receptor): marker via orthology, IEA based on CSF1R (Hsa)
- Ctnnb1 (catenin beta 1): marker via orthology, IEA based on CTNNB1 (Hsa)
- Cycs (cytochrome c, somatic): marker via orthology, IEA based on CYCS (Hsa)
- Cycs-ps9 (cytochrome c, somatic, pseudogene 9): marker via orthology, IEA based on CYCS (Hsa)
- Cycsl2 (cytochrome c, somatic like 2): marker via orthology, IEA based on CYCS (Hsa)
- Cyp1b1 (cytochrome P450, family 1, subfamily b, polypeptide 1): implicated via orthology, IEA based on CYP1B1 (Hsa)
- Ddr2 (discoidin domain receptor tyrosine kinase 2): marker via orthology, IEA based on DDR2 (Hsa)
- Dusp6 (dual specificity phosphatase 6): implicated via orthology, IEA based on DUSP6 (Hsa)
- E2f1 (E2F transcription factor 1): implicated via orthology, IEA based on E2F1 (Hsa)
- E2f3 (E2F transcription factor 3): marker via orthology, IEA based on E2F3 (Hsa)
- Ehf (ets homologous factor): marker via orthology, IEA based on EHF (Hsa)
- Emx2 (empty spiracles homeobox 2): marker via orthology, IEA based on EMX2 (Hsa)
- Ercc6 (ERCC excision repair 6, chromatin remodeling factor): marker via orthology, IEA based on ERCC6 (Hsa)
- Fap (fibroblast activation protein, alpha): marker via orthology, IEA based on FAP (Hsa)
- Fgf9 (fibroblast growth factor 9): marker via orthology, IEA based on FGF9 (Hsa)
- Fgfr4 (fibroblast growth factor receptor 4): implicated via orthology, IEA based on FGFR4 (Hsa)
- Frzb (frizzled-related protein): marker via orthology, IEA based on FRZB (Hsa)
- Fubp1 (far upstream element binding protein 1): marker via orthology, IEA based on FUBP1 (Hsa)
- Gpx1 (glutathione peroxidase 1): implicated via orthology, IEA based on GPX1 (Hsa)
- Idh1 (isocitrate dehydrogenase (NADP(+)) 1): marker via orthology, IEA based on IDH1 (Hsa)
- Idh2 (isocitrate dehydrogenase (NADP(+)) 2): implicated via orthology, IEA based on IDH2 (Hsa) | marker via orthology, IEA based on IDH2 (Hsa)
- Jmjd6 (jumonji domain containing 6, arginine demethylase and lysine hydroxylase): marker via orthology, IEA based on JMJD6 (Hsa)
- Kmt2d (lysine methyltransferase 2D): implicated via orthology, IEA based on KMT2D (Hsa)
- Lamc2 (laminin subunit gamma 2): marker via orthology, IEA based on LAMC2 (Hsa)
- Mir154 (microRNA 154): marker via orthology, IEA based on MIR154 (Hsa)
- Mir193a (microRNA 193a): implicated via orthology, IEA based on MIR193A (Hsa)
- Mir20a (microRNA 20a): marker via orthology, IEA based on MIR20A (Hsa)
- Mir210 (microRNA 210): marker via orthology, IEA based on MIR210 (Hsa)
- Mir31 (microRNA 31): marker via orthology, IEA based on MIR31 (Hsa)
- Mir497 (microRNA 497): implicated via orthology, IEA based on MIR497 (Hsa)
- Mir9-3 (microRNA 9-3): implicated via orthology, IEA based on MIR9-3 (Hsa)
- Pole (DNA polymerase epsilon, catalytic subunit): implicated via orthology, IEA based on POLE (Hsa)
- Prex2 (phosphatidylinositol-3,4,5-trisphosphate-dependent Rac exchange factor 2): marker via orthology, IEA based on PREX2 (Hsa)
- Ptch1 (patched 1): implicated via orthology, IEA based on PTCH1 (Hsa)
- Ptger2 (prostaglandin E receptor 2): marker via orthology, IEA based on PTGER2 (Hsa)
- Ptk2 (protein tyrosine kinase 2): marker via orthology, IEA based on PTK2 (Hsa)
- Ptpn13 (protein tyrosine phosphatase, non-receptor type 13): marker via orthology, IEA based on PTPN13 (Hsa) | implicated via orthology, IEA based on PTPN13 (Hsa)
- Ptprj (protein tyrosine phosphatase, receptor type, J): implicated via orthology, IEA based on PTPRJ (Hsa)
- Rad52 (RAD52 DNA repair protein): implicated via orthology, IEA based on RAD52 (Hsa)
- Sftpb (surfactant protein B): implicated via orthology, IEA based on SFTPB (Hsa)
- Slc7a5 (solute carrier family 7 member 5): implicated via orthology, IEA based on SLC7A5 (Hsa)
- Sox30 (SRY-box transcription factor 30): marker via orthology, IEA based on SOX30 (Hsa)
- Src (SRC proto-oncogene, non-receptor tyrosine kinase): marker via orthology, IEA based on SRC (Hsa)
- Srsf1 (serine and arginine rich splicing factor 1): marker via orthology, IEA based on SRSF1 (Hsa)
- Srsf2 (serine and arginine rich splicing factor 2): marker via orthology, IEA based on SRSF2 (Hsa)
- Sult1a1 (sulfotransferase family 1A member 1): implicated via orthology, IEA based on SULT1A1 (Hsa)
- Tert (telomerase reverse transcriptase): implicated via orthology, IEA based on TERT (Hsa)
- Tp73 (tumor protein p73): implicated via orthology, IEA based on TP73 (Hsa)
- Xpc (XPC complex subunit, DNA damage recognition and repair factor): implicated via orthology, IEA based on XPC (Hsa)
- Zpbp2 (zona pellucida binding protein 2): marker via orthology, IEA based on ZPBP2 (Hsa)

Disease: lung squamous cell carcinoma
A non-small cell lung carcinoma that has material basis in the squamous cell.
Identifier: DOID:3907
Synonyms: epidermoid carcinoma of lung; epidermoid cell carcinoma of the lung; LUSC; SCC - Squamous cell carcinoma of lung; Squamous cell carcinoma of lung; squamous cell carcinoma of the lung
Parent terms: is a squamous cell carcinoma; is a lung non-small cell carcinoma
